negative regulation of epinephrine secretion (GO:0032811)
Homo sapiens, miEAA, GO Annotations indirect mature

microRNAs (37):
- hsa-miR-1245a
- hsa-miR-1247-5p
- hsa-miR-1343-5p
- hsa-miR-142-3p
- hsa-miR-15a-5p
- hsa-miR-15b-5p
- hsa-miR-16-5p
- hsa-miR-195-5p
- hsa-miR-214-3p
- hsa-miR-26b-5p
- hsa-miR-3150a-3p
- hsa-miR-3175
- hsa-miR-361-3p
- hsa-miR-3619-5p
- hsa-miR-424-5p
- hsa-miR-4286
- hsa-miR-4291
- hsa-miR-4659a-3p
- hsa-miR-4659b-3p
- hsa-miR-4667-5p
- hsa-miR-4691-5p
- hsa-miR-4700-5p
- hsa-miR-497-5p
- hsa-miR-542-5p
- hsa-miR-6749-3p
- hsa-miR-6763-5p
- hsa-miR-6777-5p
- hsa-miR-6792-3p
- hsa-miR-6825-5p
- hsa-miR-6838-5p
- hsa-miR-6875-3p
- hsa-miR-6889-5p
- hsa-miR-761
- hsa-miR-8079
- hsa-miR-8089
- hsa-miR-922
- hsa-miR-939-5p
